# 1-phosphatidyl-1D-myo-inositol 4,5-bisphosphate biosynthetic process (GO:1902635)

Organism: Mus musculus
Source: miEAA, GO Annotations indirect mature

microRNAs (4):
- mmu-miR-124-3p
- mmu-miR-324-3p
- mmu-miR-590-3p
- mmu-miR-758-3p
